GO term: negative regulation of blood vessel endothelial cell proliferation involved in sprouting angiogenesis
Species: Gallus gallus
Database: Gene Ontology annotations
Description: Any process that stops, prevents or reduces the frequency, rate or extent of blood vessel endothelial cell proliferation involved in sprouting angiogenesis.
Identifier: GO:1903588
Synonyms: down regulation of blood vessel endothelial cell proliferation involved in sprouting angiogenesis; down-regulation of blood vessel endothelial cell proliferation involved in sprouting angiogenesis; downregulation of blood vessel endothelial cell proliferation involved in sprouting angiogenesis
Parent terms: is a negative regulation of endothelial cell proliferation; is a regulation of blood vessel endothelial cell proliferation involved in sprouting angiogenesis
Regulates: negatively regulates blood vessel endothelial cell proliferation involved in sprouting angiogenesis
Aspect: biological process
Evidence codes: IEA electronic annotation

Genes annotated directly: involved in, IEA (5):
- DLL4 (delta like canonical Notch ligand 4)
- MMRN2 (multimerin 2)
- NGFR (nerve growth factor receptor)
- PDCD10 (programmed cell death 10)
- THBS1 (thrombospondin 1)
